Organism: Homo sapiens
Source: miEAA, miRWalk GO mature

microRNAs (27):
hsa-miR-124-3p hsa-miR-92a-3p hsa-miR-92b-3p hsa-miR-26b-5p hsa-miR-22-3p hsa-let-7b-5p hsa-miR-365a-3p hsa-miR-484 hsa-miR-331-3p hsa-miR-16-5p hsa-miR-24-3p hsa-miR-15a-5p hsa-miR-193b-3p hsa-miR-324-5p hsa-miR-196b-5p hsa-miR-155-5p hsa-miR-204-5p hsa-miR-744-5p hsa-miR-23b-3p hsa-miR-215-5p hsa-miR-183-5p hsa-let-7e-5p hsa-miR-10a-5p hsa-miR-7-5p hsa-miR-192-5p
hsa-miR-320a-3p hsa-let-7a-5p

microRNA set: GO0061136 regulation of proteasomal protein catabolic process
